Neurodegenerative Diseases
Homo sapiens, Harmonizome dataset Reactome Pathways 2024

Link: https://reactome.org/PathwayBrowser/#/R-HSA-8863678
Set type: pathway
Association: protein-pathway associations from curated pathways
Measurement: association by literature curation

Genes (22):
- YWHAE (tyrosine 3-monooxygenase/tryptophan 5-monooxygenase activation protein epsilon)
- CDC25B (cell division cycle 25B)
- CAPN2 (calpain 2)
- CDC25A (cell division cycle 25A)
- FOXO3 (forkhead box O3)
- CDK5 (cyclin dependent kinase 5)
- CAPNS2 (calpain small subunit 2)
- APP (amyloid beta precursor protein)
- CAST (calpastatin)
- BCL2L11 (BCL2 like 11)
- CDK5R1 (cyclin dependent kinase 5 regulatory subunit 1)
- PRDX2 (peroxiredoxin 2)
- LMNB1 (lamin B1)
- CAPN1 (calpain 1)
- GOLGA2 (golgin A2)
- LMNA (lamin A/C)
- CAPNS1 (calpain small subunit 1)
- SOD2 (superoxide dismutase 2)
- PRDX1 (peroxiredoxin 1)
- CDC25C (cell division cycle 25C)
- JUN (Jun proto-oncogene, AP-1 transcription factor subunit)
- FASLG (Fas ligand)
